# ephrin - ephrin receptor bidirectional signaling axis

Organism: Rattus norvegicus
Source: Rat Genome Database Pathway Ontology annotations
Evidence codes: ISO sequence orthology; ISS sequence or structural similarity; TAS traceable author statement

Ephrins and their receptors constitute a bidirectional signaling pathway transducing forward signals through the receptors and reverse signals through the ephrins that influence the behavior of both interacting cells. The Eph/ephrin axis plays important roles in cell morphology, adhesion and migration. Its disruption has been implicated in several human cancers.

Genes annotated directly (5):
- Efna1 (ephrin A1): ISO from PID; ISS PMID:12615978
- Efna2 (ephrin A2): TAS PMID:10792438; ISO from PID
- Efna3 (ephrin A3): TAS PMID:10954848; ISO from PID
- Efnb1 (ephrin B1): TAS PMID:12139920; ISO from PID
- Efnb3 (ephrin B3): TAS PMID:12963092; ISO from PID

Genes annotated directly: ISO from PID (79):
Acp1, Arhgap35, Arhgef15, Bcar1, Blk, Cbl, Cdc42, Cdk5, Crk, Crkl, Cxcr4, Dnm1, Efna5, Efnb2, Epha1, Epha2, Epha3, Epha4, Epha5, Epha6, Epha7, Epha8, Ephb1, Ephb2, Ephb3,
Ephb4, Fga, Fgb, Fgg, Fgr, Fyn, Grb2, Grb7, Gria1, Hck, Hras, Inppl1, Itga2b, Itgb3, Itsn1, Kalrn, Lck, Lyn, Map2k1, Map2k4, Map3k7, Map4k4, Mapk1, Mapk3, Mapk8,
Nck1, Nck2, Ngef, Nras, Pak1, Pik3ca, Pik3cg, Pik3r1, Pik3r5, Pik3r6, Plcg1, Ptpn13, Pxn, Rac1, Rap1a, Rap1b, Rasa1, Rgs3, Rhoa, Rock1, Rras, Src, Synj1, Tf, Tiam1,
Vav2, Vav3, Wasl, Yes1

Identifier: PW:0000322
Synonyms: eph/ephrin receptor bidirectional signaling axis
Parent terms: is a cell-cell signaling pathway
Child terms with annotated genes: altered ephrin - ephrin receptor bidirectional signaling pathway (7)
